Organism: Homo sapiens
Source: Probes & Drugs

Targets (6):
- ADRA2C (adrenoceptor alpha 2C): biochemical pActivity 4.92
- PTGS2 (prostaglandin-endoperoxide synthase 2): biochemical pActivity 5.57
- HTR3A (5-hydroxytryptamine receptor 3A): biochemical pActivity 4.92
- PTGS1 (prostaglandin-endoperoxide synthase 1): biochemical pActivity 6.11
- HRH1 (histamine receptor H1): antagonist; biochemical pActivity 5.09; drug target
- PDE4D (phosphodiesterase 4D): biochemical pActivity 5.06

Compound: PHENINDAMINE
